Organism: Homo sapiens
Source: DisGeNET, all sources
Class: Finding

Score 0.3 or more (5):
MN1, PACS2, OXR1, LNPK, LHX4

Score 0.1 to 0.3 (50):
- AKT1 (AKT serine/threonine kinase 1)
- BTD (biotinidase)
- CACNA1A (calcium voltage-gated channel subunit alpha1 A)
- CLN3 (CLN3 lysosomal/endosomal transmembrane protein, battenin)
- CYP27A1 (cytochrome P450 family 27 subfamily A member 1)
- FTL (ferritin light chain)
- B4GALNT1 (beta-1,4-N-acetyl-galactosaminyltransferase 1)
- HLA-DQB1 (major histocompatibility complex, class II, DQ beta 1)
- LMNB1 (lamin B1)
- MT-ATP6 (mitochondrially encoded ATP synthase 6)
- NF2 (NF2, moesin-ezrin-radixin like (MERLIN) tumor suppressor)
- PDGFB (platelet derived growth factor subunit B)
- PEX6 (peroxisomal biogenesis factor 6)
- PIK3CA (phosphatidylinositol-4,5-bisphosphate 3-kinase catalytic subunit alpha)
- PLP1 (proteolipid protein 1)
- PRNP (prion protein (Kanno blood group))
- PSEN1 (presenilin 1)
- PTEN (phosphatase and tensin homolog)
- ALDH18A1 (aldehyde dehydrogenase 18 family member A1)
- RAB27A (RAB27A, member RAS oncogene family)
- SCN8A (sodium voltage-gated channel alpha subunit 8)
- SDHB (succinate dehydrogenase complex iron sulfur subunit B)
- SDHC (succinate dehydrogenase complex subunit C)
- SDHD (succinate dehydrogenase complex subunit D)
- SMARCB1 (SWI/SNF related BAF chromatin remodeling complex subunit B1)
- SMPD1 (sphingomyelin phosphodiesterase 1)
- GAN (gigaxonin)
- OFD1 (OFD1 centriole and centriolar satellite protein)
- AP1S2 (adaptor related protein complex 1 subunit sigma 2)
- CYP7B1 (cytochrome P450 family 7 subfamily B member 1)
- MED12 (mediator complex subunit 12)
- SEC23B (SEC23 homolog B, COPII component)
- DEAF1 (DEAF1 transcription factor)
- ERLIN1 (ER lipid raft associated 1)
- CILK1 (ciliogenesis associated kinase 1)
- SPART (spartin)
- SYNE1 (spectrin repeat containing nuclear envelope protein 1)
- ZFYVE26 (zinc finger FYVE-type containing 26)
- EXOSC3 (exosome component 3)
- SPG21 (SPG21 abhydrolase domain containing, maspardin)
- SUFU (SUFU negative regulator of hedgehog signaling)
- NUP133 (nucleoporin 133)
- MYORG (myogenesis regulating glycosidase)
- ZNF335 (zinc finger protein 335)
- NUBPL (NUBP iron-sulfur cluster assembly factor, mitochondrial)
- DNAJC5 (DnaJ heat shock protein family (Hsp40) member C5)
- GFM2 (GTP dependent ribosome recycling factor mitochondrial GFM2)
- HYCC1 (hyccin PI4KA lipid kinase complex subunit 1)
- SLC52A3 (solute carrier family 52 member 3)
- KLLN (killin, p53 regulated DNA replication inhibitor)

Disease: Abnormality of the cerebellum
UMLS: C1866129
